microRNA set: HAS3
Species: Homo sapiens
Database: miEAA, NPInter mature

microRNAs (22):
- hsa-miR-1178-3p
- hsa-miR-1205
- hsa-miR-1266-5p
- hsa-miR-1269a
- hsa-miR-199a-3p
- hsa-miR-199b-3p
- hsa-miR-2116-3p
- hsa-miR-22-3p
- hsa-miR-3138
- hsa-miR-34a-3p
- hsa-miR-375-3p
- hsa-miR-378a-3p
- hsa-miR-378b
- hsa-miR-378c
- hsa-miR-422a
- hsa-miR-4270
- hsa-miR-578
- hsa-miR-581
- hsa-miR-596
- hsa-miR-647
- hsa-miR-670-3p
- hsa-miR-767-3p
